Relations of Homo sapiens LLGL1 in curated interaction databases, through Pathway Commons

LLGL1 interacts with ACD (IntAct/HPRD) [PMID 16169070]; AFDN (BioGRID) [PMID 34079125]; AGTR1 (IntAct/BioGRID) [PMID 28298427]; ALDH1B1 (IntAct/BioGRID) [PMID 26496610]; ARF6 (BioGRID) [PMID 34079125]; ARL11 (BioGRID) [PMID 33961781]; AXL (BioGRID) [PMID 35022314]; B3GAT1 (BioGRID) [PMID 34079125]; BAG2 (BioGRID) [PMID 33961781]; BAG5 (IntAct) [PMID 24366813]; BRD7 (BioGRID) [PMID 30940648]; C11orf52 (BioGRID) [PMID 34079125]; CACNA1A (IntAct/BioGRID) [PMID 21078624]; CAV1 (BioGRID) [PMID 34079125]; CCDC6 (BioGRID) [PMID 32062451]; CCNF (BioGRID) [PMID 36114006]; CD46 (HPRD) [PMID 11714708]; CDC42 (IntAct/BioGRID) [PMID 26496610, 31871319]; CDH1 (BioGRID) [PMID 25468996]; CFTR (IntAct) [PMID 36012204]; CIC (BioGRID) [PMID 29844126]; COPB1 (IntAct/BioGRID) [PMID 26496610]; COPE (BioGRID) [PMID 24981860]; CUL3 (IntAct/BioGRID) [PMID 21145461, 35563538]; CXADR (BioGRID) [PMID 34079125].
LLGL1 interacts with DIRAS3 (BioGRID) [PMID 34079125]; DMXL1 (BioGRID) [PMID 35271311]; DNAJA1 (IntAct) [PMID 24366813]; DNAJA2 (IntAct/BioGRID) [PMID 24366813, 33957083, 33961781]; DNAJB1 (IntAct) [PMID 24366813]; DNAJC5 (BioGRID) [PMID 33957083]; DNAJC5B (BioGRID) [PMID 33957083]; DNAJC7 (BioGRID) [PMID 33957083]; DTX2 (BioGRID) [PMID 35198878]; EEF1AKMT3 (BioGRID) [PMID 33961781]; EGFR (IntAct/BioGRID) [PMID 35384245]; EGLN3 (BioGRID) [PMID 26972000]; ELAVL1 (BioGRID) [PMID 19322201]; EPB41L4A (BioGRID) [PMID 34079125]; ERGIC1 (BioGRID) [PMID 34079125]; ESR2 (BioGRID) [PMID 29509190]; FBXW11 (BioGRID) [PMID 25515538]; FKBP5 (BioGRID) [PMID 35271311]; FLOT1 (BioGRID) [PMID 34079125]; GABARAP (IntAct) [PMID 20562859]; GABARAPL1 (IntAct/BioGRID) [PMID 20562859]; GABARAPL2 (IntAct) [PMID 20562859]; GJA1 (BioGRID) [PMID 34079125]; GJD3 (BioGRID) [PMID 34079125]; HLA-A (IntAct) [PMID 34591642].
LLGL1 interacts with HRAS (BioGRID) [PMID 30442766]; HSCB (IntAct/BioGRID) [PMID 28380382]; HTT (IntAct/BioGRID) [PMID 26496610]; IGF1R (IntAct/BioGRID) [PMID 35384245]; KBTBD7 (IntAct/BioGRID) [PMID 20562859, 24366813, 28514442, 33961781]; KCNK3 (IntAct) [PMID 36012204]; KRAS (IntAct/BioGRID) [PMID 30194290, 30442766, 30639242, 34079125]; LAMP1 (IntAct/BioGRID) [PMID 29568061, 34079125]; LAMP2 (BioGRID) [PMID 34079125]; LAMP3 (BioGRID) [PMID 34079125]; LAMTOR1 (BioGRID) [PMID 34079125]; LCK (BioGRID) [PMID 34079125]; LLGL2 (IntAct/BioGRID) [PMID 24366813, 33961781]; LMAN1 (BioGRID) [PMID 34079125]; LYN (BioGRID) [PMID 34079125]; MAP1LC3A (IntAct) [PMID 20562859]; MAPT (IntAct) [PMID 26402096, 35063084]; MARCKS (BioGRID) [PMID 34079125]; MYC (BioGRID) [PMID 29467282]; MYH10 (IntAct) [PMID 7542763]; NPM1 (BioGRID) [PMID 23402259]; NRAS (IntAct/BioGRID) [PMID 30194290, 30442766, 30639242]; NTRK1 (IntAct/BioGRID) [PMID 25921289, 35384245]; NTRK2 (IntAct/BioGRID) [PMID 35384245]; NTRK3 (IntAct/BioGRID) [PMID 35384245].
LLGL1 interacts with NUBP2 (BioGRID) [PMID 33961781]; NUDC (IntAct) [PMID 24366813]; OCLN (BioGRID) [PMID 34079125]; PANX1 (BioGRID) [PMID 34079125]; PARD3 (IntAct/BioGRID) [PMID 14676191, 34079125]; PARD6A (IntAct/BioGRID) [PMID 14676191, 26496610]; PARD6B (IntAct/BioGRID) [PMID 14676191, 24366813, 26186194, 26496610, 28514442, 33961781 and 1 more]; PARD6G (IntAct/BioGRID) [PMID 14676191, 24366813]; PCM1 (BioGRID) [PMID 32062451]; PKHD1 (BioGRID) [PMID 14676191, 34079125]; PLEKHA4 (BioGRID) [PMID 31091453]; POLR2C (BioGRID) [PMID 34079125]; PPM1M (BioGRID) [PMID 33961781]; PRKACA (BioGRID) [PMID 33957083]; PRKCI (IntAct/BioGRID) [PMID 14676191, 24366813, 26344197, 26496610, 31980649, 35271311 and 1 more]; PRKCZ (IntAct/BioGRID) [PMID 24366813, 25852190, 28514442, 29491746, 31980649, 32707033 and 1 more]; PRKN (BioGRID) [PMID 35256949, 35509820]; PTGES3 (BioGRID) [PMID 35271311]; PTPRA (BioGRID) [PMID 32062451]; RAB11A (BioGRID) [PMID 34079125]; RAB2A (BioGRID) [PMID 34079125]; RAB35 (BioGRID) [PMID 34079125]; RAB5A (BioGRID) [PMID 34079125]; RAB5C (BioGRID) [PMID 34079125]; RAB9A (BioGRID) [PMID 34079125].
LLGL1 interacts with RAC1 (BioGRID) [PMID 31871319]; RAC2 (BioGRID) [PMID 31871319]; RAC3 (BioGRID) [PMID 31871319]; RAD18 (IntAct) [PMID 24366813]; RANBP9 (BioGRID) [PMID 20829363]; RARA (BioGRID) [PMID 23402259]; RET (BioGRID) [PMID 32062451]; RHBDF2 (BioGRID) [PMID 31177093]; RHOA (BioGRID) [PMID 31871319]; RHOB (BioGRID) [PMID 31871319, 34079125]; RHOC (BioGRID) [PMID 31871319]; RHOD (BioGRID) [PMID 31871319]; RHOF (BioGRID) [PMID 31871319]; RHOG (BioGRID) [PMID 31871319]; RHOH (BioGRID) [PMID 31871319]; RHOJ (BioGRID) [PMID 31871319]; RHOQ (BioGRID) [PMID 31871319]; RHOU (BioGRID) [PMID 31871319]; RHOV (BioGRID) [PMID 31871319]; RND1 (BioGRID) [PMID 31871319]; RND2 (BioGRID) [PMID 31871319]; RND3 (BioGRID) [PMID 31871319]; RNF146 (BioGRID) [PMID 27521426]; RPA2 (BioGRID) [PMID 24981860]; SERPINB12 (IntAct/BioGRID) [PMID 26496610].
LLGL1 interacts with SMARCAL1 (IntAct/BioGRID) [PMID 24981860]; SQSTM1 (IntAct/BioGRID) [PMID 20562859, 24366813, 30581152]; STUB1 (IntAct) [PMID 24366813]; STX3 (IntAct/BioGRID) [PMID 26496610]; STX4 (BioGRID/HPRD) [PMID 18793635, 34079125]; STX6 (BioGRID) [PMID 34079125]; STX7 (BioGRID) [PMID 34079125]; SUGT1 (IntAct) [PMID 24366813]; TAF1 (BIND) [PMID 12808131]; TERF2 (BioGRID) [PMID 20811636]; TGOLN2 (IntAct/BioGRID) [PMID 29568061]; TIMM13 (IntAct/BioGRID) [PMID 24366813, 26496610]; TIPARP (BioGRID) [PMID 35439318]; TMEM17 (IntAct/BioGRID) [PMID 26638075]; TRIB1 (IntAct/BioGRID) [PMID 26496610]; TRIM67 (BioGRID) [PMID 36215168]; UBXN6 (BioGRID) [PMID 33961781]; USP11 (BioGRID) [PMID 26919101]; VCL (BioGRID) [PMID 35271311]; ZFPL1 (BioGRID) [PMID 34079125]; ZRANB1 (BioGRID) [PMID 35944360].
LLGL1 is in a complex with DLG1 (IntAct) [PMID 14681455, 23397623, 32411799, 32697665]; DLG2 (IntAct) [PMID 14681455, 23397623, 32411799, 32697665]; DLG3 (IntAct) [PMID 14681455, 23397623, 32411799, 32697665]; DLG4 (IntAct) [PMID 14681455, 23397623, 32411799, 32697665]; DLG5 (IntAct) [PMID 14681455, 23397623, 28169360, 32411799, 32697665]; PARD6B (CORUM) [PMID 12725730]; PRKCI (CORUM) [PMID 12725730]; SCRIB (IntAct) [PMID 14681455, 23397623, 28169360, 32411799, 32697665].